Synovitis
Homo sapiens, Enrichr library Rare Diseases GeneRIF Gene Lists

Set type: genes associated with a disease
Resource: https://www.ncbi.nlm.nih.gov/gene/about-generif

Genes (199):
ADAM12, ADAMTS4, ADIPOQ, ANGPTL2, ANPEP, AQP1, AREG, ARRB1, ASPN, BBC3, BDKRB2, BGLAP, BMP4, BMP5, CALCA, CALM1, CCL2, CCL20, CCL21, CCL4, CCL5, CCN2, CCR5, CCR6, CD163,
CD27, CD38, CD44, CD47, CD68, CD83, CD86, CDH11, CDKAL1, CDKN2A, CDKN2B, CHI3L1, CIP2A, CLU, COL2A1, COMP, CR2, CRP, CSF1, CSF1R, CTNNB1, CX3CL1, CXCL10, CXCL12, CXCL13,
CXCL8, DEFB4A, EFEMP2, EGFR, ESR1, F2RL1, F7, FCGR1A, FCGR2A, FGF2, FGFR1, FLT1, FPR2, GADD45B, GPI, GRIN1, GSK3B, HFE, HIF1A, HLA-B, HLA-DQB1, HLA-DRB1, HMGB1, HMOX1, HPGD,
HSPA5, HSPD1, HYAL1, ICAM1, IFNL1, IL10, IL15, IL17A, IL18, IL1A, IL1B, IL1RN, IL21, IL21R, IL22, IL27, IL32, IL34, IL36A, IL6, IL7, ITGA9, ITGAM, ITGAV, JAK2,
KDR, KLRG1, KNG1, LAMP3, LGALS3, LPIN2, LTA, LTB, MAP3K14, MAPK8, MBL2, MEFV, MICA, MIR146A, MIR155, MIR26B, MIR519B, MITF, MMP1, MMP13, MMP2, MMP3, MMP9, MYC, MYDGF,
NFKB1, NGF, NGFR, NOD1, NOD2, NOS2, NPPC, NRP1, OGG1, PDPN, PF4, PGF, PGR, PLA2G4A, PLA2G7, POLR3A, POLR3D, PPBP, PRG4, PSTPIP2, PTGS2, PTPN11, PTPN22, RARRES2, RASGRP4,
RETN, S100A12, S100A8, S100A9, SAA1, SAAL1, SH2D1A, SHH, SIRT1, SOS1, SOX9, SPHK2, SPP1, SQSTM1, STAT3, TGFB1, TGFBI, THBS1, TICAM1, TIRAP, TLR1, TLR2, TLR3, TLR4, TNC,
TNF, TNFRSF11A, TNFRSF11B, TNFRSF1A, TNFRSF1B, TNFSF11, TNFSF12, TNFSF13, TNFSF13B, TNFSF8, TP53, TP63, TPSAB1, TRAF6, TRPC5, TRPV1, TRPV2, TTR, TYMP, TYRO3, USP6, VEGFA, XRCC1, ZAP70
